microRNA set: establishment of mitotic spindle orientation (GO:0000132)
Species: Gallus gallus
Database: miEAA, GO Annotations indirect mature

microRNAs (2):
- gga-miR-199-5p
- gga-miR-23b-5p
